microRNA set: NSUN4
Species: Homo sapiens
Database: miEAA, miRTarBase mature

microRNAs (42):
hsa-miR-1-3p, hsa-miR-1207-5p, hsa-miR-1224-3p, hsa-miR-1245a, hsa-miR-1260a, hsa-miR-1260b, hsa-miR-141-5p, hsa-miR-150-5p, hsa-miR-186-3p, hsa-miR-188-3p, hsa-miR-212-5p, hsa-miR-219a-1-3p, hsa-miR-3156-3p, hsa-miR-3174, hsa-miR-3200-3p, hsa-miR-370-3p, hsa-miR-3978, hsa-miR-4261, hsa-miR-4438, hsa-miR-4736, hsa-miR-4757-5p, hsa-miR-4763-3p, hsa-miR-4796-3p, hsa-miR-520g-3p, hsa-miR-520h,
hsa-miR-571, hsa-miR-6077, hsa-miR-6504-3p, hsa-miR-651-3p, hsa-miR-6513-3p, hsa-miR-6744-3p, hsa-miR-6778-3p, hsa-miR-6813-3p, hsa-miR-6878-3p, hsa-miR-6893-3p, hsa-miR-7150, hsa-miR-7151-3p, hsa-miR-766-5p, hsa-miR-8075, hsa-miR-8079, hsa-miR-873-5p, hsa-miR-93-3p
